Organism: Mus musculus
Source: DIANA-TarBase v9

Targets supported by HITS-CLIP (180):
Gsk3b, Itga6, Washc4, Osbpl8, Chsy3, Etv6, Arih1, Nudt4, Dhx15, Trim2, Prpf4b, Herc4, Sgpp1, Gabpb2, Pafah1b1, Mprip, Ywhah, Arhgef12, Plcl2, Cry2, Ttll11, Ccser2, Ranbp2, Elavl4, Pan3,
Baz2a, Ube2r2, Zfhx2, mt-Nd5, Ddx3x, Magi3, Zfand5, Apbb3, Pals2, Agps, Atp2b1, Lrpprc, Dock9, Smc1a, Ube3a, Acvr1b, Arl4a, Med28, Samtor, B630019K06Rik, Nptn, Mtus1, Kcnk1, Rcl1, Cant1,
Gdi2, Atp5pf, Plxnd1, Acsl4, Fcho2, Klf3, Sh3bgrl, Kcnj2, Cadm3, Map3k1, Atp1b1, Pak2, Slc4a7, Rnf150, Mmut, Atp6v1h, Ttpa, Rbm6, Eya3, Ctnnd2, Lats1, Dmxl1, Ivns1abp, Kif1c, Herpud1,
Tasl, Ppp3ca, Tbl1xr1, Egfr, Qki, Med13, Mphosph8, Otud4, Fndc3a, Map3k2, Larp4b, Macf1, Zfp106, Ccnd2, Adgrl2, Tm9sf3, Rbbp6, Cnot1, Kdm7a, Hadha, Slmap, Ecpas, Igf1, Gpm6a, Slc20a2,
Vps13b, Ganab, Lyst, Hgf, Dpys, Cdc42, Abat, Tasor, Abhd14b, Aff4, Fbh1, Phip, Eif4g3, Socs5, Tmem94, Stk24, Rhpn2, Thada, Ash1l, Cggbp1, Kpna4, Slc17a5, Ginm1, Ankib1, Robo1,
Rc3h2, Mat2a, Insr, Ube2z, Ppp1r3b, Supt16, Helz2, Pdia3, Ranbp9, Slc10a1, Nacc2, Ankrd28, Fbxl5, Slain2, Mosmo, Jade1, Dcp2, Calm1, Mlf2, Gria2, Arid1a, Wdfy4, Gpi1, Sptbn1, Dock8,
Zfp280b, Ranbp1, Lclat1, Tfdp2, Slitrk4, Spire1, Arl8b, Gbp2b, Bmpr2, Cep295, Mapk6, Chd7, Apob, Glce, Thoc2, Eid1, Insig1, Setdb1, Phf12, Glud1, Tnks2, Paip1, Arid2, Prrc2c, Mtmr10,
Cxcl12, Reep2, Slco1a1, Ptprd, Ptprb

Targets supported by HITS-CLIP, qCLASH (2):
Capn7, Rock1

Targets supported by qCLASH (9):
Ndufaf2, Srsf6, mt-Co1, Ciao2a, Rnf169, Lsm1, Sumo2, Phgdh, Clint1

microRNA: mmu-miR-340-5p
